Asthenopia
Homo sapiens, Human Phenotype Ontology gene annotations

Eye strain, i.e., a feeling of fatigue or discomfort of the eyes related to 'overuse' of the eyes in activities such as reading or working at the computer and often accompanied by lacrimation or headache.

Identifier: HP:0031590
Synonyms: Eye strain
Parent terms: is a Abnormal eye physiology

Genes with this phenotype in their diseases (1):
- CFAP45 (cilia and flagella associated protein 45): visceral heterotaxy 11 (OMIM:619608, 1/1)
